Gene set: negative regulation of transforming growth factor beta receptor signaling pathway (GO:0030512)
Species: Danio rerio
Database: FishEnrichr library GO Biological Process GeneRIF Predicted zscore
Set type: genes predicted for the term from their co-expression with genes already linked to it

Genes (91):
adgra2, akap12b, amotl2a, asb11, aspm, asz1, aurka, bmp7a, brd2a, ccdc80, ccnd1, ccne1, cdc25b, cdh5, cdt1, cnot8, ctcf, ctnna1, ctnnb2, cxcr4a, ddx39ab, dkc1, dll4, dmrt1, dtl,
dvl2, egfl7, ehd1b, elavl2, eng, epas1b, esama, esco2, ezh2, fermt2, flt1, flt4, galnt3, gdf3, gdf9, has2, hcfc1a, heg1, hspg2, igf2b, il6st, ippk, irag2, itga5, kank3,
kdr, llgl2, lpar2b, ltbp3, micall2a, msna, mych, nanog, ncapd2, notch1b, pard3ab, pdgfrb, pip5k1aa, pkd2, plrg1, pnrc2, pou5f3, prdm5, rac1a, racgap1, rhoua, ror2, sall4, serpine1, slc43a1a,
smad5, snai1a, sox18, sox19a, sox3, sox7, stat3, tbx16, tdgf1, tie1, tll1, trpv4, uhrf1, vox, vrtn, znf574
